GO term: endoplasmic reticulum chaperone complex
Species: Bos taurus
Database: Gene Ontology annotations
Description: A protein complex that is located in the endoplasmic reticulum and is composed of chaperone proteins, including BiP, GRP94; CaBP1, protein disulfide isomerase (PDI), ERdj3, cyclophilin B, ERp72, GRP170, UDP-glucosyltransferase, and SDF2-L1.
Identifier: GO:0034663
Synonyms: ER chaperone complex
Parent terms: is a endoplasmic reticulum protein-containing complex
Aspect: cellular component
Evidence codes: IBA biological aspect of ancestor; IEA electronic annotation; ISS sequence or structural similarity

Genes annotated directly (6):
- P4HB (prolyl 4-hydroxylase subunit beta): part of, IEA
- SDF2L1 (stromal cell derived factor 2 like 1): part of, IEA
- MZB1 (marginal zone B and B1 cell specific protein): part of, ISS; IBA
- HSPA5 (heat shock protein family A (Hsp70) member 5): part of, IBA; IEA
- PPIB (peptidylprolyl isomerase B): part of, IEA
- HYOU1 (hypoxia up-regulated 1): part of, IBA
